microRNA set: toll-like receptor TLR6:TLR2 signaling pathway (GO:0038124)
Species: Rattus norvegicus
Database: miEAA, GO Annotations indirect mature

microRNAs (2):
rno-miR-344b-1-3p, rno-miR-144-3p
